# CREB1-20920259-GC1-SPG-MOUSE

Organism: Mus musculus (genes given as human orthologs)
Source: Harmonizome dataset ChEA Transcription Factor Binding Site Profiles
Set type: transcription factor binding site profile
Association: gene-transcription factor binding site profile associations from low-throughput or high-throughput transcription factor functional studies
Measurement: association by data aggregation

Genes (2945):
SP1, SLC25A53, MMACHC, MYO10, GOSR2, RCHY1, GALNT9, LRRC14, PDE8A, RIMOC1, PLEKHF2, POP4, PIGF, CTCFL, FADD, GAK, PTP4A1, GTF2H4, BABAM2, FCHSD2, CACNA1A, PLA2G4E, LIPA, LIPE, PABPC1,
MOV10L1, RAB18, LTC4S, ZNF878, MYDGF, BRIX1, TSPYL1, MAP3K7, CHMP5, PRPH, PHOSPHO1, DDX52, HACD2, CDC50A, SLC41A2, TAX1BP3, SUGT1, JAZF1, KRT75, TEX14, SPRYD3, PAMR1, RFC4, MAPRE3, GLE1,
ASPM, COX10, SPAG9, PJA1, ACO2, ACTR1B, OSGEPL1, USP22, PAWR, SP2, KRT86, DCAF11, SYT7, YY1, MCM3AP, KCNAB3, TSPYL4, NDUFA6, SH3RF3, KCP, GDI2, CNOT7, TPR, HLA-A, AGO2,
OPA3, DNAJB5, RELA, SRRD, SGO2, ZNF76, PHYKPL, CCNI, ACTR1A, ECD, ZNF503, SND1, XBP1, ERO1B, ADGRB2, WDR4, SSU72, TMEM9, TRIM41, H1-0, GSDMD, CIT, CTDSP2, KNL1, RHEBL1,
MYNN, TAF11, AGTPBP1, ARHGAP21, ELOVL5, SORCS2, LMBRD1, SENP3, LAP3, USP32, UQCRFS1, CPT1A, SPIRE2, ABTB1, ZFP91-CNTF, TTPAL, WDR44, DNAJB2, TXNDC9, USP15, FDFT1, RAB35, PTPRK, ADNP2, ACTR5,
RMND5A, NDUFS7, ZFAND2A, ZNF628, PPM1D, CDC37L1, STX16, LSM11, SMUG1, GGA1, DYRK3, ATG16L2, SCAF1, NUP155, RFK, MECR, NFXL1, DOC2B, NFKB2, ESS2, IFFO2, ARF1, CAMTA2, DNTTIP1, SLC25A36,
CTNS, CORO7, UFSP1, SMU1, ARB2A, ZNF799, DNAJC13, USP6NL, OSBPL2, KCNK3, LONP1, TOPORS, STX1A, MSANTD1, TMEM132E, PMAIP1, PPP6C, PRPF8, HLA-DQB1, ZCWPW1, LHX3, SNRPC, PRKACB, ERLIN2, ATAD2B,
SHMT1, UQCR10, FLNB, RAB6A, MAF1, ING5, C18orf32, ATAD1, CH25H, MIGA2, NFKBIE, DOP1A, PCF11, ESRP1, BIRC5, FASTK, RNF141, HIC2, ZNF729, ETF1, COQ2, BORCS7, DCK, LRP11, NTMT1,
GRID2IP, MYH9, TMEM107, CTNND2, HNRNPH1, RETREG3, WWC1, ONECUT3, PLEKHA6, RIOK2, CRTC2, ANO1, TMEM98, PGAM1, C9orf78, UNC50, VTCN1, PTP4A3, RPS18, LARS2, ASIC2, MYH1, RPL37, TBC1D10A, RELT,
ZBTB39, SLC38A12, EEF1A1, ZMIZ1, PVT1, OTUD4, ISOC2, NOS1, WBP2, PARN, CAMKK1, ACTG1, PEF1, DNAJB11, PLXDC1, TMPRSS6, SLC39A14, WEE1, ZFPL1, DSN1, SERINC3, DCAF8, WDR5, RTF2, CYTH1,
HAUS5, CNN1, PRPF4, SYNGR2, SERTAD2, TIGAR, LYAR, GOLGA7, PLEKHA4, U2AF1, TOR1AIP2, SGSM3, MAP2K1, BAG6, TAF6L, CDKN3, EHBP1L1, NEAT1, ITGB3, NUCKS1, LAPTM4B, DNAJB6, LDHA, SWAP70, HMGB1,
LMTK1, OSTM1, PTPRN, HSPA4, BLVRA, PAK1IP1, FN1, ISY1, PRPF31, OCIAD1, PPP1R9B, MYO16, TSC22D2, GK5, LLGL2, FOXK2, IL15RA, EPB41, PHLDA3, TCF25, MRE11, TAF7, BECN1, PXMP4, SYVN1,
GNGT2, RAP2A, VPS25, SLC1A4, SPAG4, CTBP2, PRKAG2, GSTCD, SLC25A29, PSMB6, TMEM214, GALNT11, SPEM1, NCAPH2, MUC5B, HOXC10, COQ8A, GTPBP4, PIK3R1, ORC5, SLC25A3, UBQLN1, CRY2, XPNPEP3, CCNA2,
YIPF6, UBXN4, SULF2, MAGOHB, SPMAP2L, RBM38, DAXX, PRPF38B, KIF1B, ZNF451, EFCAB14, SFT2D1, ZNF830, DIPK2A, TLE3, TOP2B, PCED1B, C8orf76, REL, PLEKHH3, VPS37C, TOX2, SLC2A1, MARCHF4, EXOC6B,
SLC9A1, NUP160, PPWD1, ZC3H18, TCIM, UBR4, IFT52, C5orf22, FBXO47, DCAF1, SEC23B, MTHFD1L, INAVA, PPP2R5B, PPARD, MYBL1, DNAI2, ABHD12, C10orf90, AVPI1, MBD6, SIAH2, METTL14, RPL19, METTL2A,
TMEM92, FAM117A, BRCA2, RBM42, ZNF180, ESPN, SLC16A8, DLG4, TAF2, CNTROB, TPST2, SEZ6L, PAFAH1B1, SPRED2, LIMA1, MICALL1, UQCC3, CDH13, FDXR, RAPGEF3, PRRC2A, RGS9, PTRH1, MIDN, ZMAT5,
B2M, NUP50, PICK1, NPAS4, MAPKAPK5, CHAC1, MYO3B, SNAPC5, EIF2AK1, COL17A1, PRR7, TIMM22, ITSN1, CNNM2, TESMIN, GPR155, SAXO4, RNF44, TMEM167A, FASTKD4, RACGAP1, IFT27, EEF1D, TAF4B, SAP130,
CCDC124, ZNF653, TMEM198, ADGRF3, DIDO1, SPTLC1, BAP1, FBXO48, ELOA, GXYLT1, WDR18, ING3, PPAN, KANSL2, GNL1, ALAD, CFAP210, NME3, MMP9, NEURL4, SPOCK1, ID1, ZNF574, PDP2, NELL2,
SHTN1, PSD, TPT1, TUBGCP2, EIF4A2, NLK, SEMA4C, SP110, VPS28, STIM2, DNAL4, ATP9B, HSPA5, CWC25, ASAH1, DEF6, GSK3B, NAT14, TXNL4B, STAT5A, GTF3C2, SALL4, PAIP2, PLXNB2, PPHLN1,
GLO1, SCFD2, RAB5B, ANKS1A, INTS3, GPAT2, TBXA2R, PIMREG, KAT8, HPSE2, NCBP3, CTDNEP1, NECTIN2, LDAH, DCUN1D4, ADCK5, GTPBP2, ARL2, UBE2C, BCS1L, HNRNPUL2, CYB5R4, IQSEC3, TARBP2, EHD4,
TUBA1A, CHLSN, NCAPH, SNRPG, IRF1, TGOLN2, FBXO42, FLVCR1, CDH10, CELSR3, SNX16, FKBP7, FSCN1, EIF4EBP2, RACK1, TUBA1C, SLC25A25, RPL10A, SAMHD1, NFATC2IP, RPP25, B4GALNT2, ZNF800, TXN2, C16orf46,
PLA2G6, KIFC1, FAHD2A, KDM2A, PRPF40A, CHD2, PLEKHG5, RTRAF, BOP1, OR10AD1, FZD5, ZNF263, PABIR1, IRGQ, GLIS3, NAA25, EIF6, KRT77, ATF7, TATDN1, NIPAL1, CPNE8, FBLL1, YTHDC1, ZFR2,
ABHD17A, PLRG1, ADGRB3, TIMP3, ACVR1B, GBF1, KRT15, CCDC138, PTOV1, SLC25A33, KXD1, NXN, OR2T4, PARD6A, XKR7, SIRAL2, FASTKD2, ADNP, SRRT, SLC25A28, CCM2, SLC31A1, KPNB1, TMEM147, ATP5PD,
PSMD4, HLA-DRB5, PPP1R15B, SLC8A3, ARHGDIA, GPR179, GALR3, SYN3, LMBR1L, TRUB1, SPRING1, WNK1, GPRC5D, USP13, KDM4A, ZNF384, UBE2S, SELENOO, RAI1, KIF15, CRACDL, KLF2, PARVA, PIGQ, TJP3,
AKAP9, FLRT1, TCP10L3, EXOSC7, FRMD5, OMG, RPL13, OAZ1, ALYREF, ZRANB3, NEU1, FAM91A1, SCAF11, TMEM230, TOB1, QTGAL, CACNA1I, DSTYK, MPPED1, CNOT9, ATP6V0C, CLPB, CMTR2, CTSZ, GAN,
NAV1, RAP1GAP2, TLE4, AGPAT4, ATP2B1, PSMD3, FRAT1, NFE2L1, ZSWIM6, LEMD3, CALR, NKTR, EFTUD2, TIGD3, CALM2, TSLIG2, GTF2H5, NUBPL, BLOC1S4, MUC6, EBF1, NPPB, HTATSF1, TYW2, ASPH,
LIN28A, GCC1, CAMLG, ZC3H3, MPV17, TASP1, ADAMTS3, LOC101928991, ZDHHC4, FAU, RABEPK, NUFIP2, SSC4D, H3-3B, MDN1, FLT4, ZC3H13, GCN1, NANS, NCKAP5L, RAB1A, EMP3, BANP, TAF10, IQSEC1,
MIB2, CCT2, IZUMO4, DDX17, TMEM8B, TFDP1, CIRBP, CEP72, IDI1, PTPRT, CMIP, PROM1, HINT3, OR2B11, RPRD2, SCN8A, CADPS2, ADRA1D, DNAI3, AASDH, MGRN1, PRKCSH, BTG2, CHST12, RBFOX1,
ASTL, SSR1, JMJD6, CYTH2, CNKSR3, HDDC3, UHRF2, TCAF1, RAB40C, GHITM, NR2C1, COX6A1, MRPL21, RAB11FIP3, PITPNM3, GLP1R, LHFPL4, MARCHF11, DUSP5, BRD2, RIPK4, SLC35E1, NAA40, CASC3, TEF,
SRPK1, SLIT3, KCTD11, SUPV3L1, ABHD1, PRR16, PAPSS1, OCEL1, RGS2, FMC1, KCNQ5, CREB3L1, TXNDC5, GRPEL1, HDGFL2, LARP4, MCTS2, DOLPP1, RPS2, PFAS, THADA, CCDC93, PKN3, ATAD2, STK16,
RPTOR, TMEM97, ATAT1, MANBA, DLGAP3, RAB11FIP4, SDSL, STAT3, ZNF426, PRRC2C, ITM2C, UMPS, KLF7, CENPW, CCNL2, ERRFI1, CHID1, CMTM3, FAM131A, KLHL15, FOXD1, AMDHD2, BTG1, POLR2K, SLC39A11,
GTF2E1, RNU7-1, CDK2AP2, ATP5PO, NOS2, CBL, OTUD5, DHX36, SMDT1, AGBL5, TEAD3, HMCES, PTPN3, ZNF692, TESC, LANCL1, RERE, SP100, SEMA4G, RELB, NRBP1, TRAP1, RPL37A, PEX10, DYRK1A,
MRPL18, UBA2, SNHG14, THSD4, PPP2R5C, MEPCE, YJU2, HRAS, FADS1, LRRC59, ARRDC1, TAOK2, MAP3K9, N4BP2L2, TTC19, KMT5B, TSPO2, ADAMTS20, NECTIN4, PIK3C3, PRKAB1, MAD1L1, CUX2, ZBTB4, ATXN7L3,
TP53I13, RASAL1, RING1, RPP14, CDK3, C3, BSG, HDAC7, TRMT5, ZNF512, TTLL5, RASSF2, B4GALT3, NSMCE2, NOL4, TBCD, DDX10, NAP1L4, ATF1, RBFOX2, KLHL26, LCMT1, IFT20, CLCNKB, SPATA19,
WDR1, TRMT61A, PSMB8, DUSP3, ZCCHC9, LSM12, CDIP1, LIN7C, SIL1, HSPE1, OTOP2, GALE, CCDC28A, CCT4, EFCAB6, ADPGK, NAGK, RAP1B, ORMDL3, EFL1, BLOC1S5, ATPAF2, DPH6, NXT1, DRG2,
R3HDM1, SLC12A5, GAA, UQCRC2, SAP30BP, CAPG, PDE4A, SCRT1, BNIP3L, FXR2, CASP3, TIPE1, SRP68, ADISSP, CNGA3, HNRNPF, IMMT, ODF2, C9orf72, BCAS3, RAD54B, MCCC2, SDHC, RPS29, MECOM,
RTBDN, ALK, DUS1L, MTHFD2L, SWSAP1, PRR15L, POLR3E, NCOR2, ELOC, IBA57, MOB2, FOS, C1D, POFUT2, PSMA1, NUS1, KCNIP4, ZFR, SMO, WDR70, COPG2, GFRA1, GLYCTK, YWHAZ, GOLGA1,
CCNT2, CRLF2, BTF3, OSGIN2, TUBGCP6, RAB5IF, FYN, CMSS1, PLXNA4, NPDC1, HLA-DQA1, EMC10, ARHGAP11A, BBIP1, ARID5A, RFX1, TRMT112, LIPN, DHX33, B3GNT2, TIAM1, PRR11, RASGRF2, DTX4, CMTM6,
UTP3, SLC4A11, IFT43, RNF4, EIF4B, TPP2, CRHR2, PCID2, UBN1, RTEL1, NUDT19, DLGAP4, VPS37A, UBE2V2, ICE2, MAP1A, DNAJB9, RNASEH2C, RIDA, CHKB-CPT1B, CALU, ERCC6, UBE3C, WSCD2, TLE2,
TP53INP2, TELO2, OTULIN, ZNF93, BCAT2, RPL9, RNF10, CAMTA1, METTL1, PSME4, GIPC1, SHLD1, ZFTRAF1, GARNL3, ZNF672, HDAC5, NSMCE3, CYP51A1, FRZB, KDELR3, ATP8A2, SPCS3, MPG, AHCY, PRDM9,
ARHGAP28, CDKL2, NAPA, DLX2, RPUSD2, VDR, GLI3, MATCAP2, CGGBP1, NIPAL2, DNAH2, TSGA10, ADAR, PNN, IER2, GMPPB, RAB11B, CASTOR2, MTF1, DACT3, NSD3, ABCF2, RPL34, CCNE1, DOCK5,
VGF, GALNT7, NALF1, ESYT2, ANKRD17, CARD10, ZFP91, SCO2, TSG101, PINX1, TRIM39, TAB1, MED9, DXO, TACC3, RDH13, TWNK, CDK5RAP3, PITPNA, MTTP, CENPQ, CLIP1, RAB8A, SRP19, SEC22A,
DHX8, NOP53, LGALS1, HOXB4, MRTFA, KIF17, ARIH1, BUD23, RAB21, COQ7, ELFN2, CDK12, DPYSL5, GDNF, PPP1R16A, SPTSSA, MPC1, GDF15, PCNA, EEF1A2, HNRNPDL, GAPDH, MMD, CDH4, MOGAT1,
CCT6B, GTF2F1, PLB1, MZT2B, PNPLA1, MDH2, C1GALT1, XPOT, MAEA, CREBZF, DDX28, FMN1, L1CAM, ANKHD1, SFI1, PUF60, YIPF5, ALKBH3, COX18, CCNC, KMT2C, AGAP1, TIMM9, FAM221B, SRRM1,
CARNMT1, GAR1, DOK1, PRPF38A, SCN2B, CREBRF, SNAPC1, ALDH3A1, DGUOK, CACYBP, DVL2, SOX12, KDM5B, CCNG1, DNAAF2, SLC31A2, MED30, G3BP1, ISCA1, TRRAP, WDR59, ING1, CEP78, CDK11B, RAD17,
ANKRD13C, IGFBP6, AGAP3, TIMM17A, GIT2, OTUD6B, PEX13, ABCB4, LKAAEAR1, NOP58, EHF, ATF4, RNF216, CPD, RNF20, RASSF1, EMC2, ATP5MC2, CLPTM1L, FYCO1, SOCS7, SNX17, MORF4L2, IFT38, BICDL1,
ZFAND2B, RPLP2, WBP1L, PEG3, CIAPIN1, CANX, RAB40B, ASPHD2, DEPDC1, PRMT2IP, PPP6R3, RNU11, THOC1, LRPAP1, GLI2, ST3GAL1, WDR90, RPL24, TRPV4, AP2A1, C19orf12, DIAPH1, TBP, PPP4R3A, CDADC1,
SRSF11, ARHGEF17, JUP, ZFYVE27, SLC75A1, CLCN4, SLC71A1, TTLL1, GPR146, RABL6, FAM76B, MED6, CDK10, NUAK2, YTHDF3, BRD1, PTPRS, IFT122, SMARCC1, SERPINB13, SMC3, SNRPE, RELN, HAS2, DAP,
HTR5A, RPS6KB2, ZNF761, DHRS7B, KCNAB2, CDC5L, DUS4L, SCD5, GRAMD4, CACNA1S, CCN1, H3C10, TMEM237, RUNDC3A, RBX1, IDH3A, UBE2N, MAGOH, NDEL1, ACBD4, SRRM4, SMOX, PLOD3, RRP12, MAPK1,
CDK5, TSC1, PLEKHM3, EPB41L2, RRP1B, RNF122, SLC28A2, COL13A1, CCND3, MPZL3, HMGN1, MKKS, LARP7, HNRNPU, SLC25A1, BTBD9, OR13A1, DNMBP, ANKRD11, SRSF3, RAPGEF6, UNC13A, ELK4, MLEC, TMED2,
MIEF1, ZNFX1, ZBTB7A, RAB5A, SMCHD1, NRIP1, CEP55, COX14, NFKBIB, KLHDC10, C11orf24, CAD, TNPO3, ACAD9, PRAMEF8, AXIN1, RPRD1A, EIF4A3, ATG9B, KMT5C, PTBP1, SPAG5, TNKS2, CIC, TOB2,
SEC61G, SF3B5, FAH, SRSF2, AARS2, PPP4C, ABCB11, RPRD1B, PIGG, ALDH6A1, IFT172, RBM22, RCE1, ABHD16A, ARHGAP39, MED27, FGFR3, WDR43, SMTN, GRB2, VPS13B, JADE2, EFR3A, CTC1, UBE2H,
ARHGAP8, AQP5, UTP15, GEMIN6, TOMM6, MAN2B2, NAT10, ADGRL2, FKBPL, PSMB2, RRP7A, DALRD3, CEP57, GNA12, STX4, MTERF1, PANK4, TF, FTH1, XRCC6, ACACA, LTBP1, KRR1, WDR48, ZNF598,
WT1, PRUNE2, ADD1, DLX6, TEAD1, TPD52L2, TNFRSF12A, EXOSC9, USO1, LYRM7, KDM6B, KRT14, HARBI1, RPLP0, GRWD1, HYOU1, TGFBRAP1, SIKE1, PPP2R2A, CHCT1, NDUFB2, AKTIP, HDHD3, INPP5A, P4HA2,
UNC5A, HMGCS2, CHMP1B, WDFY2, CCDC59, HLTF, CCDC174, MRGPRF, MCRS1, ELMO2, BCL6B, ABHD8, PIK3AP1, CNPY3, MYH7B, YWHAQ, SOAT1, ANKRD54, UHRF1, TONSL, C6orf120, TINF2, RAD21, CFDP1, ZDHHC13,
CTTNBP2NL, MORF4L1, RHPN2, SEC14L1, HCFC1R1, OXR1, HBS1L, RFX3, ZWILCH, KNTC1, MRPL16, CYTH3, CASP8AP2, AHI1, RPL18, ALG10B, HPS6, KSR2, RFX2, PRKACA, CDC42, PHIP, MEGF8, RAD23A, KCNQ2,
AP1G1, TMEM183A, FOXO1, TMEM203, MED20, POLB, PSD4, GINS2, FIS1, CLCN3, APLF, WDR74, CENPN, PIK3IP1, TMUB2, RPL32, GUK1, LENG8, C6orf62, FOSB, RXFP1, MAPK11, MUC19, TSSC4, RSPH3,
NPHP1, PPP1CB, TMEM39A, C11orf58, DOK7, KNOP1, ATF2, GPALPP1, PAN2, USP25, SLC27A1, KMT2B, ZNF846, KDSR, RIC8B, TENM2, H2AX, MAPRE1, AMACR, DDIT3, CASZ1, SMPD4, CELF4, NIFK, POLD4,
MBIP, GNG7, CCDC9, POT1, SANBR, SH3TC1, PTPDC1, ZFYVE1, ELL2, SLC3A2, GLS, CEP135, LETM2, BTRC, CISD2, RPL27, ANKRD13B, AP2M1, PEX3, PARVB, MYO1B, DIP2B, RABAC1, SDHB, TRMT44,
SECTM1, GLTP, SREBF2, FEM1A, ZCCHC17, GPATCH2L, MYC, ATOSB, KDM4B, IQGAP2, PHLPP1, TTN, CDNF, CBFA2T2, POLR2A, AARS1, ATP2B2, PNLIP, KCNE1, CCN2, XRN1, WASF1, MYO15A, ABCG2, LPP,
RPL28, LGTN, SH3BP5L, MUS81, CASP2, ZNF410, LMAN2L, CADM3, EIF5A, CTF1, TRMT6, ZNF787, P4HB, SAMD14, TM9SF4, SLC22A5, SACK1H, PGA5, TBC1D10B, HNRNPA3, DQX1, TEC, GIT1, ARMH3, BRCA1,
UBL3, STARD3NL, PACRGL, CENPE, EIF3I, RPL26, CNFN, MRPL28, LGR5, RFT1, ATG101, CD2BP2, B4GALNT4, RNFT2, C5orf34, PTEN, ANO2, EML6, CYRIB, DBNL, SLC25A26, SNU13, PPP1R16B, RCL1, RETREG1,
SETX, UBALD2, MYADM, SRRM2, CLK1, ZNF436, AKR1B1, SELENOM, CDC42EP4, ABHD5, SLC30A9, GNB2, PCYT2, ALDH3A2, CNNM1, FAM135B, GOLPH3, TCEAL9, ACOX3, PTPN5, PGRMC2, PI4K2A, MXI1, PRKCB, CEP131,
RNF139, UCHL5, DYNLT2, ALDH18A1, MAP3K14, COX8A, AAAS, IST1, DDX21, ZSCAN2, NAB2, MCOLN2, ARF6, FNBP4, PDLIM4, TAF1D, RUMY1, SAR1A, SDK2, APOA1, SLC25A13, SAMM50, PSME3, REEP6, NTM,
USP8, DESI1, KMT2A, ATXN1L, SSC5D, KCNH8, BRPF1, NEUROD4, NRDC, MAP3K10, STK11, ZNHIT3, MUTYH, NT5C2, PREB, RRS1, CENPM, NEMF, HECTD2, DNAH8, AFAP1, PNPLA8, KL, TMEM165, ERAL1,
ILF3, PRKRIP1, EVI5, NCAPD3, NUP153, SPINDOC, EREG, ADAMTS17, COG1, HDAC11, ERP44, AMOTL2, POLG2, ALS2, CRMP1, GMFB, SIK1, CIAO1, RSL1D1, DERL2, TOPBP1, MTSS1, ACACB, RNF41, ATRAID,
RPL21, STK4, WBP4, ATP2A3, ACSS1, CHKA, NELFA, HSPB7, MXD4, SLC16A13, MARF1, PPP1R3C, NSF, NEURL1, NPAT, CBX5, MALSU1, GSTO2, CCT3, CWF19L1, C5orf15, YKT6, TRAF7, CFAP206, CTU2,
SEMA3B, MDC1, FBXO38, AIP, HLF, KHSRP, TTC1, SREBF1, OSBPL9, SAP30, NRAP, ADCK2, JUNB, PJA2, ZBED4, DYNLT2B, ZSWIM8, BCR, EIF1, JOSD2, PTPRJ, PHF20, KLHDC4, GATAD2A, UBE2F,
POLR1F, SLC46A1, H2AC25, DDX56, BTAF1, E2F1, DUSP4, CLTC, PRDM4, GLP2R, DENND3, UBE2B, TNS2, PLXNB1, NUP42, ZNF143, CPEB3, USP49, SCUBE1, NEMP1, IFRD2, MAFF, UAP1, CSRP1, THUMPD1,
PKP1, PON3, ZC3H10, UBAP1, TMEM120B, NFYB, BUB1B, EPN1, ATCAY, PDCL3, KIF11, LZTS2, FBF1, EIF2B2, MLLT1, C22orf23, DIMT1, AP5Z1, MLXIP, SLAIN2, ZYX, DPP3, GCDH, BCL10, EPOP,
MAP3K3, RAD51C, ZNF292, EIF3K, ING4, ERCC5, UBN2, SLC41A1, UFD1, GET1, THSD7B, XIRP1, BACH2, D2HGDH, MRPL55, ATG7, XPNPEP1, OGDH, RBM4B, SYK, RRP1, ESRRA, ACLY, PCIF1, FZD7,
CTBP1, MAPK8IP2, PPP2CA, UBTF, CLCNKA, LCORL, PHF20L1, CHGB, DDB1, C2orf42, CNOT10, CREB3L2, SHARPIN, RNF5, PHACTR1, GEM, LHFPL5, SRP54, MLF1, PIK3R4, TBC1D9B, DOCK8, CNTNAP2, ENSA, CAMSAP1,
UFSP2, POLD2, TRIAP1, RNF7, ORAI1, PPP1R12C, MAP2K4, PDZRN3, HSD17B12, EEF2, ERICH1, CLK4, NDUFAF8, MXD1, CELF6, SCLT1, NLE1, CBX8, TRNT1, PROC, SEL1L, CDKN1A, KCTD20, NFKBIZ, HGS,
DHX40, DNAJB1, PCNP, RAB3GAP1, KPTN, ZBTB21, CCDC88A, SNF8, PLK2, MGME1, DENND4B, B4GALT7, SCGN, H4C1, COQ5, ARFGAP3, SOX10, ASAP1, RALY, B3GAT2, MTHFD2, NIPA2, RHOBTB1, ZNF367, RAD18,
TOP1, PDZD8, HEXIM1, CDC34, ARFGAP1, PPP1R10, KDELR2, TIMM50, FBXL7, CDC14B, MCM7, VPS37B, CAAP1, STAC3, ARPC4, SNAP23, FANCD2, SH2D3C, ULK2, NDUFS6, TNRC6B, TUBB2A, RARA, NUP214, ARHGEF9,
ATL3, PDPR, CNTNAP5, CCNL1, SRD5A3, SYNE2, SELPLG, ZNF2, TMEM248, KCNK18, EVPL, SLC38A10, MCM9, TTLL9, SKIC8, HNRNPL, NEURL1B, PELI1, COL5A1, KAT7, EPHA4, ACTR6, IK, LGALS9, ZNF518A,
POLA2, QTRT2, CDK13, MSH2, RAB8B, ARL4C, EBAG9, CLCF1, VSTM2L, PAPOLA, FBXO32, SIDT2, CACNB3, IRX5, ACTR3B, ANKRD36, FKBP2, TMEM60, SLC39A3, MAPK8, C17orf100, PCNT, PCBP2, TRIO, MTMR4,
FBH1, LRTM2, PURB, COQ10B, SLBP, ELP5, HOXB13, ITGA2B, NOTCH2, ATRIP, KIF21B, BOLA3, MAT2A, SCG2, DRC3, SLC7A6OS, TEX2, HAUS2, RANGAP1, NDRG4, CCIN, SST, APLP2, SEMA5A, PASK,
RPS13, GTF2E2, ERI1, TXNRD2, UBE4A, ZC3H7A, SEC24A, NUDT15, RBL1, RABGAP1, RNPS1, TTBK2, C1orf35, ZER1, STK24, ERGIC1, ODF2L, DHDDS, C20orf173, ANKRD33B, ANP32E, SLC39A13, WHRN, CRHR1, CNBP,
PECR, RALGAPB, BRAF, CDPF1, GSPT1, TTYH3, BORCS6, CBR4, EGR1, VPS13D, SEC61A1, LEKR1, SAV1, ZNG1A, MTRFR, MED21, EXOC2, NOL9, TMEM184B, MFN2, MYO18B, TTC14, AP5S1, PRORP, USP30,
CSE1L, PRKAG1, NME1, KIF18A, FDXACB1, AHCYL1, ARF4, CSF2RA, JARID2, INSIG1, PTPN11, OAT, DDX54, DENND10, RND1, CSNK1G2, UBC, OSBP2, RALGAPA1, HAPSTR1, UBE2O, TDG, PPP2R5A, KDM2B, KSR1,
PRLR, SATB1, KATNA1, NFASC, RPS19, TRIP6, NAV2, CPQ, GALNT10, HIC1, CCNK, EIF4A1, TNRC6C, ZBTB5, JUND, DNAI4, TMEM182, NIPSNAP3A, ADAMTS5, CCDC134, TWF1, RPL23, TDRD1, PREX1, CCNJ,
PARD3B, CDH22, NCK2, DRC10, PPIA, DTYMK, HSPG2, LSM2, CXCL5, SLC35F5, SAFB2, TMCC2, MAF, NFX1, SLC61A1, ATL2, CCDC34, SYT2, UNK, WBP11, CHKB, ETNK2, LMO4, DDX59, BZW1,
TRMT61B, BMP2K, AP5B1, JOSD1, DNAJB12, KLHL12, TMEM217, TYW1, MAML1, CEMIP2, HECA, RBMX, PDE10A, TESK1, YWHAG, TBC1D23, TNFRSF21, RAB11FIP5, PIP4K2B, CCDC3, COL9A3, PAXIP1, SARAF, HOMEZ, PDE4DIP,
HAUS6, ANKFN1, SENP2, ZHX2, SKIL, HACL2, SLC6A6, CPSF1, TFCP2, CORO2A, ETNK1, WNT10A, LMF1, ATP1B2, ATRNL1, ETFRF1, ZNF91, TACO1, MINK1, CSTF3, PEX5, SLC25A16, NF1, NMT1, TP53RK,
SLC35E4, SLC19A1, QDPR, HOXB9, TULP4, FAM53A, GLRA1, WDR45B, SFXN3, TRA2A, PPM1E, KHK, NCAPG2, STT3A, RPL29, DDX50, ABR, LAYN, LHX1, TEKT1, TIPRL, DUSP14, RPL3, DROSHA, TMEM14C,
FCGRT, ANAPC4, GRSF1, COA7, C4orf46, CALCOCO1, AHSA2P, PPIL4, HOMER1, NPTN, L2HGDH, ZNRD2, SNRPA, RITA1, ZFAND5, MYH10, BAIAP2L1, CCDC47, BOD1, SMC4, PGD, FAM184B, MEX3C, JAK1, ENDOV,
TMEM235, STAU1, CACNG2, RANBP2, MLF2, CHMP7, MEF2D, MPHOSPH6, RANBP6, NFIL3, RPL27A, DDX31, TRAF4, PSKH1, LRRIQ3, TYSND1, FIZ1, OGFR, WSB1, PLAA, FKBP11, RNU12, TVP23B, LMBR1, LIG3,
DMTF1, NELFE, PPM1A, CSDE1, SLC2A9, NDUFV1, CHUK, COX7A2L, NDRG1, AP2B1, TNIP2, TAPT1, RBM18, ABCB8, ADAMTS2, TMEM125, SMNDC1, HRK, CXCL11, WNT1, YPEL4, BMF, LTBP3, TMEM219, MANEAL,
BMP7, EBF3, CUEDC2, TRAPPC6A, TTC38, AACS, IZUMO1, RBM15, GNA11, GDI1, MCM4, RRN3, CORO6, METTL23, OSBP, ARL5B, ZFP36L2, TRIM45, RNF19A, KAT5, MYO18A, PMVK, PFKFB2, ADPRM, NUP133,
MAPK13, HLA-DMA, CORO1C, BCL2L13, MRPL37, ZNF438, MDGA1, CSNK1D, MAP1LC3A, CDC6, IFT140, DSCAML1, PNPLA3, TM9SF3, MDH1, APTX, SCX, CLDND1, SLC25A4, ENY2, COPZ1, NOP14, AKIRIN1, C20orf96, HEXIM2,
BET1, COBL, EPHA8, L3MBTL2, ACVRL1, AASDHPPT, TBC1D7, PPP4R2, ASB1, RAB11A, MAFK, ATP5F1D, TJAP1, DRD2, NCF4, EIF2AK3, ATG12, MRPS28, GPRC5C, ABCF1, BICD2, ARFGAP2, SH3PXD2A, RMDN3, AKAP1,
PARD6B, SLC6A12, ALCAM, HNRNPA0, RBBP5, RHPN1, PDXK, CEBPB, H4C11, SUV39H2, ANXA6, PWP1, NEDD1, ANAPC2, FAM114A2, MRPS23, ZNF623, ZMYM5, PSMD14, CIRSR, LCLAT1, ARFGEF1, TAS1R3, NUDCD2, TMEM258,
PCYT1A, UBAP2, CDK18, AFAP1L2, SIGLEC1, KIAA0513, SCYL2, SLC2A5, ERI3, CRK, NDC80, MASTL, CLASP2, MDM4, HEXD, OVCA2, STAC2, IGSF9B, LENG9, CCNT1, CD300LD, TBL3, ATG2A, DLD, KICS2,
TROAP, POGLUT2, ABLIM1, SGTA, ENPP5, HLA-G, GTPBP10, SULT4A1, SUFU, PIAS4, NDUFA10, SCPEP1, HLA-E, XPO1, IPO9, PTF1A, ITPK1, AIRIM, TRMT2A, NXF1, MNT, PCMTD1, ARL4D, RELCH, TMBIM6,
LIMK1, TRAPPC9, TFDP2, USP19, RNASET2, CPNE1, SDHAF2, IGSF23, TFIP11, SLC25A39, TUBA1B, NEK7, SLC16A3, TBC1D15, ABCG1, SPOCK2, SEM1, TMEM222, KLHDC2, NKIRAS1, FOXRED1, TRIM26, UBB, KYAT1, CCNF,
C19orf44, PRMT1, FBXW9, GSK3A, GPAM, ZNF354C, TAGAP, ZNF496, RHEB, PUM3, XRCC1, ENTPD6, PISD, HAGH, SDCBP, DIABLO, B3GNT1, ZZEF1, LFNG, DDX49, ZSCAN21, NARS2, ZWINT, CERK, NUDCD3,
MRPL47, MELTF, DCUN1D5, VAPA, RNASEH1, HRH3, FBXL20, VPS4B, PKD1L2, HSP90AB1, POLR1B, RAI14, HNRNPUL1, GOSR1, EXD2, MYOF, HROB, FOXO3, POLL, STK38L, TMEM86A, HNRNPM, CREB1, GPR84, GPS2,
NAGA, RFC1, YWHAE, LCT, SOCS3, RMRP, PDE1B, MALAT1, TOMM40, SPAG7, SLF2, COPS8, ZNF827, SUPT5H, CIROZ, HINFP, RPS11, AZIN1, LARP4B, CSRNP2, FLAD1, STXBP4, BRF1, GGPS1, ZCRB1,
DDIT4, CRELD1, FBXO4, DIAPH3, ABCE1, PPP1R11, TBC1D31, EXT1, TMEM181, TCIRG1, ILRUN, ALKBH5, TRIM7, PDCD11, FAM76A, USP53, MARCHF7, HTT, CEBPZ, SNAP25, LRGUK, HPS5, MAPKAPK2, ZNF335, IFT46,
INCENP, FAR1, U2AF1L4, UQCRQ, PHF12, GPCPD1, MAPK7, RPS9, PRPF6, E4F1, EMC7, VRK3, KLF6, CDC42EP1, IFT57, NSD2, DGAT1, RNMT, UBAC1, PHF10, DCTN3, RFX5, NPM1, POLG, POGZ,
CEBPG, XRCC3, FICD, SGF29, CMTR1, C9orf85, OTOF, PPP1R12B, DBP, TMEM218, HM13, MRPL34, PLEC, PDP1, TAX1BP1, FOSL2, PSPH, ZFYVE28, ITPKC, CLASP1, TMTC2, EHD1, PSMB1, C1orf74, YEATS2,
BDNF, MTHFSD, PTPRA, CACNG3, PLK3, KIAA0930, BCL2, ATE1, ABI2, PMEPA1, MEN1, OGFOD2, PIK3C2A, UTP18, TRIOBP, USP48, CSNK1E, DRC5, IMPA2, ABT1, MID1, STX18, MCU, ZNF593, NUP98,
MARCHF6, SRSF6, CUEDC1, FAM220A, TIMM44, NR6A1, NABP1, TBKBP1, TRA2B, FADS2, IDNK, TBC1D22A, BBC3, SECISBP2, VMAC, DUSP7, ZNF341, MRPL12, PLEKHM1, NEK11, UVSSA, TRPC4, SPATA2, TPM4, RNF169,
BCO1, OXCT1, TRPC4AP, RCCD1, LRIF1, NUP54, ANAPC11, LYST, MRPL10, TRIB1, RBPJ, RHOB, ZNF266, TMEM256, SORCS1, RPS27, GMEB2, AIMP2, NUBP2, NEK1, MYL6, TMTC4, EIF2S2, ZNF513, RUNX1,
MRM1, ABTB2, ABCB9, MMAB, BLOC1S6, NFKBID, CASS4, MAP3K11, AHNAK, ITLN1, CNOT1, SS18L2, STX5, PLK4, CD164, DDX5, HMGCR, MRPL4, IPO11, PTPN1, MAP1LC3B, PNKD, EGR3, CYB5R3, CROCC,
ZFP41, ZFAT, RAB2B, USP2, TLE6, SLC35B1, AMD1, PACSIN2, FARSA, HK2, TUT1, MYO19, SESN2, CPZ, FBL, MCM5, POM121, TXN, UBE2W, JMY, PEX12, USP36, NOL6, UNC5B, CLN8,
EPPK1, PROSER1, ERCC1, BAHCC1, HDLBP, RBMS3, SOD2, TRPM3, ACTR3, KLF9, CIB4, ZNF622, XAB2, PTPMT1, S1PR2, CHMP4B, RAB5C, SRC, PTMS, NBEAL1, EPHA2, ACAP2, AFG3L1P, YIF1A, UBA6,
H4C8, MIMS2, RPS16, CHGA, IFRD1, ATF6B, DUSP1, PER1, VPS18, SMURF1, RAE1, BRMS1, NOP9, DLGAP2, OXT, GPR3, UBE2J1, PLEKHA1, STIP1, PELP1, SCRIB, ISL2, SLC11A2, TAC4, FBXL6,
KIRREL1, SIN3A, CEP57L1, SLC6A13, FBXO3, SKP1, USP38, NDUFB6, KIF5C, SVOP, MUL1, ICA1, GTF2H3, HNRNPA2B1, GLDC, PAF1, CREM, SGMS1, ZNF184, ACTB, CPSF6, NRF1, CRYBB1, LIPC, USPL1,
TCP11L2, TMED4, RAP1GAP, ARF3, ANO6, EPRS1, PAXBP1, DDX42, PRPSAP1, DDX27, RRM1, CCDC137, ZDHHC5, TBCC, DEF8, FNIP1, NSRP1, KATNIP, LAMA3, STXBP3, PPP2R2D, DNAJB4, UMODL1, SMYD4, SLCO5A1,
FAM111A, HERPUD2, SP3, BLTP1, SNX21, CINP, KIF2C, TAP1, MRM3, DHPS, PRNP, ASPHD1, EIF3D, ANKRD9, ZSCAN22, UQCR11, SELENOK, PPP1R27, GMNN, CTSL, CHRAC1, ABLIM2, VCP, FMNL3, ATG16L1,
POLN, EXO1, NECAP1, GPBP1, HSD11B2, NTAQ1, DAPK3, H3C3, DCUN1D3, DPM1, TMEM170B, SF1, APPBP2, UBE2I, EIF3A, EIF2AK4, AMN1, LMTK2, CD2AP, INPP4A, NR4A1, KPNA2, YJU2B, COL15A1, DLEC1,
NOC4L, TBC1D17, WNT8B, ADIPOR1, CCDC86, CRTAC1, SLC32A1, VMA22, KANSL3, TAF13, MAP2K3, PEX1, PPIG, RAD51, AFTPH, ARAP1, GOLGA7B, EGF, VEZF1, ISCU, ELL, MYO1C, VAMP3, STAT5B, ELFN1,
HJURP, TP53BP1, DVL1, FBXO33, ATRN, LANCL2, KANK1, ZDHHC24, GUF1, CANT1, FAM174A, CRKL, THEM6, STRAP, RPP30, OLFM2, ITFG2, ZCCHC2, STMN2, CERT1, APMAP, BBS5, ZSCAN20, P3H4, DUSP23,
STK32B, MRPS17, SHQ1, ARHGEF7, HSPA8, PIGP, CPSF7, SLC43A2, RPP38, MACROH2A1, RBPMS2, FBXW2, HMBS, ETV3, SPATA7, GTPBP1, ANKRD40, WDR53, NUB1, FTSJ1, PIGO, UBALD1, TCF7L2, RPL13A, UGDH,
TBCK, TICRR, ADO, FRAT2, PRR13, ATP5F1B, RBM14, ITPRIP, AATF, TRIP12, ZFC3H1, AGFG2, CXXC1, MRPL50, HPS1, HERC2, CDH23, HS3ST1, MADD, ARL1, TRMO, UBE2V1, NANOS1, WDCP, BDP1,
SPTY2D1, PC, BACC1, KLHDC3, GCNT1, KLF10, UVRAG, H4C6, CHD1, LRP6, SLC38A2, COPS5, NR4A2, SRSF5, PHF21B, MRPL2, EMSY, MGA, NOLC1, MAPK8IP1

Study: PMID:20920259
